Organism: Homo sapiens
Source: Harmonizome dataset DISEASES Text-mining Gene-Disease Association Evidence Scores
Set type: disease
Association: gene-disease associations from automated text-mining of biomedical literature
Measurement: association by text-mining

Genes (8):
- COPS2 (COP9 signalosome subunit 2)
- CTSC (cathepsin C)
- HARS1 (histidyl-tRNA synthetase 1)
- ARHGEF1 (Rho guanine nucleotide exchange factor 1)
- SNRNP70 (small nuclear ribonucleoprotein U1 subunit 70)
- COL17A1 (collagen type XVII alpha 1 chain)
- HMGA2 (high mobility group AT-hook 2)
- PIGA (phosphatidylinositol glycan anchor biosynthesis class A)

Set: facial hemiatrophy
OMIM mapping confirmed by DO. [SN]. (Human Disease Ontology, DOID_1757)
